Relations of Homo sapiens TNKS2 in MSigDB transcription factor motif sets, through Pathway Commons

TNKS2 has its expression controlled by AHR; ATF6; BACH2; E4F1; ELK1; ETS1; ETS2; FOXO4; GABPB1; JUN; LEF1; MTF1; MYOD1; NRF1; PAX2; SOX5; SRY; TCF3; YY1; ZEB1.